vestibular reflex (GO:0060005)
Rattus norvegicus, miEAA, GO Annotations indirect mature

microRNAs (2):
- rno-miR-9a-5p
- rno-miR-29a-3p
